autosomal recessive limb-girdle muscular dystrophy type 2U
Rattus norvegicus, Alliance of Genome Resources disease annotations

An autosomal recessive limb-girdle muscular dystrophy that has material basis in homozygous mutation in the ISPD gene on chromosome 7p21.

Identifier: DOID:0110295
Synonyms: autosomal recessive limb-girdle muscular dystrophy due to ISPD deficiency; LGMD2U; MDDGC7; muscular dystrophy-dystroglycanopathy (limb-girdle) type C7; muscular dystrophy-dystroglycanopathy (limb-girdle), type C, 7; muscular dystrophy limb-girdle type 2U
Parent terms: is a autosomal recessive limb-girdle muscular dystrophy
Evidence codes: IEA electronic annotation

Associated genes (1):
- Crppa (CDP-L-ribitol pyrophosphorylase A): implicated via orthology, IEA based on CRPPA (Hsa), Crppa (Mmu)
